Organism: Mus musculus
Source: TFLink, small- and large-scale evidence

Targets (338):
Fadd, Hira, Gm29427, 1110004F10Rik, Fth1, Cenpb, Ndufa7, Tas1r1, Hspa5, Scamp5, Dlx4, Eif5, Slc39a9, Bax, Zfyve27, Rab33b, Txnip, Cct8, Rnpc3, Ino80, Ankfy1, Ssmem1, Gm17535, Ergic2, Khsrp,
Zfp566, Gm10715, Septin7, Lyz2, Exosc10, Nudt2, Prpf4, Atp5f1c, Polr2b, Adss2, Ddit3, Or51f23, Stip1, Fam76a, Vmac, Banp, Erh, Ercc6l2, Gm11168, Styxl1, Ube2d3, Afg2a, Dis3, Jpt1, Denr,
Mpc2, Gm10720, Rps2, Qrich1, Ciapin1, Cnot3, Sf3a2, Tubgcp5, Suv39h1, Stx4a, Coq9, Rps3a1, Grk4, Smg5, Uhrf2, Txndc9, Pfkfb2, Eif5b, Ufd1, Cdc45, Nktr, Sfi1, Lrif1, Maskbp3, Srcap,
Nsun3, Rpl7a, Cdc26, Rps7, Atraid, Hsbp1, Per1, Rbm15, Pcnt, 4833439L19Rik, Chaf1a, Pcmtd1, Dynlt1, Rbm26, Dpy30, Nop14, Med22, Kif24, Acot9, Ankhd1, Ttc14, Atpsckmt, Plscr4, Rabgef1, Ampd2,
Pop5, Gpatch3, Smndc1, H2bc18, Prdx1, Asph, Tent4a, S100a4, Micu2, H2ac15, Lsm14a, Marchf7, Mysm1, Setd1a, Zswim3, Psmd5, Dctn2, Ube3a, Wrap53, Tcf3, Ank1, Ncapg2, Slc5a6, Supt16, Wdr77,
Rc3h2, Pbld2, Cdc5l, Mtnd5, Npm1, Rpl10a, Srsf10, Map3k7, Chuk, Tmem116, Relch, Zfc3h1, Kin, Atp5pb, Rps19, Pum3, Xpc, Tardbp, Nubp2, Eif4a3, Ubr3, Alg12, Supt5, Lrsam1, Tmem209,
Nol9, Rpp38, Mrpl40, Ddhd2, Mms22l, Dido1, Dnajc27, Dguok, 3110070M22Rik, 5730522E02Rik, Pik3r2, Or2g1, Erp29, Crebzf, Ralbp1, Ncapg, Zmynd8, Acot8, Nup58, Lamp1, Akr1b1, Gdi2, Ttc32, Kazald1, Mob1a,
Psmb2, Mapk14, Hmbox1, Cyb5d1, Ptpn4, Klf2, Atf7, Ddx20, Smdt1, Creld2, Icmt, Vdac3, H2ac20, Ski, Baz2b, Mad1l1, Pign, Kmt5b, Stxbp4, Cenpt, Ttyh1, Agl, Polr2a, Ndufa11, Csde1,
Gm26920, Stk38l, Haspin, Huwe1, Sec23ip, Ppp1r15a, Zbtb40, Mre11a, Dhx9, Cltc, Rraga, Btbd10, Tspyl1, Thap11, Tacc3, Herc1, Hspa4, Matr3, Pbld1, Rfesd, Slc35b4, Gpr19, Tcf25, Arf3, Gm10717,
Mau2, Ireb2, Gm28047, Naa38, Ssr4, Slc39a7, Copb2, Cox11, Micos10, Adnp, Camk2d, Fubp1, Idh3g, Rps28, Zfp414, Thap2, Cul5, Bud13, Abhd18, Mvb12b, H2bc7, Rxrb, Rnf4, Dux, Edrf1,
Gm10722, Ccl3, Tipin, Zmym3, Asxl1, Ppp4r3b, Lyrm7, Etf1, Sugp1, Gid8, Hnrnph3, Rfx1, Marchf8, Tmem79, Lsm8, Vps4b, Cdc20, Dnajb4, Saysd1, Noa1, Zcchc14, Spdl1, Cmtr1, Atf2, Get4,
H2bc21, Rpl12, Ptgr2, Mbtps1, Mrps14, Plekhj1, Ssbp1, Nasp, Rbm39, Mak16, Lsm3, Vegfc, Smarcd2, Tasor2, Dcaf6, Dars1, Mettl16, Thada, Mrpl45, Mdh2, Zzz3, Cdk12, Aip, Tdpoz2, Cct5,
Spsb3, Bcl2, Agtpbp1, Abi1, Phf12, Myef2, Tbc1d10b, Akap11, Naa35, Rnd2, Luc7l2, Tmem129, Oasl1, Acaa1a, Tab3, Ska3, Snhg16, Tmco1, Puf60, Dbr1, Slc25a4, Rpl26, Nudt1, Glce, Mrpl57,
Ubc, Ehd1, Gm10719, Exo5, Wdr73, Gm21738, Slc6a6, Ppm1g, Ncoa4, Slc15a4, Mob1b, Plekha4, Mrps23

Transcription factor: Nfat5 (nuclear factor of activated T cells 5)
